Organism: Homo sapiens
Source: Gene Ontology annotations
Aspect: biological process
Evidence codes: IDA direct assay; IEA electronic annotation

Genes annotated directly (3):
- SLC22A2 (solute carrier family 22 member 2): involved in, IDA PMID:16581093
- SLC29A4 (solute carrier family 29 member 4): involved in, IDA PMID:16099839; IDA PMID:17018840; IDA PMID:20858707; IDA PMID:22396231
- SLC22A3 (solute carrier family 22 member 3): involved in, IDA PMID:16581093; IDA PMID:20858707; IEA

Further genes annotated to more specific terms (6):
BTK, CSF2, EDN1, LYN, SLC18A2, SNAP23

GO term: histamine transport
The directed movement of histamine into, out of or within a cell, or between cells, by means of some agent such as a transporter or pore. Histamine is a physiologically active amine, found in plant and animal tissue and released from mast cells as part of an allergic reaction in humans.
Identifier: GO:0051608
Parent terms: is a nitrogen compound transport
Child terms with annotated genes: histamine secretion (6); histamine uptake (4)
